Organism: Homo sapiens
Source: miEAA, miRTarBase mature

microRNAs (3):
hsa-miR-30c-5p hsa-miR-155-5p hsa-miR-222-3p

microRNA set: HERC4
